# Disseminated eosinophilic collagen disease

Organism: Homo sapiens
Source: DisGeNET, all sources
Class: Disease or Syndrome

Score 0.1 to 0.3 (2):
PDGFRA, FIP1L1

Score below 0.1, mostly text-mined (12):
- IL5 (interleukin 5)
- ETV6 (ETS variant transcription factor 6)
- FGFR1 (fibroblast growth factor receptor 1)
- IL2 (interleukin 2)
- JAK2 (Janus kinase 2)
- NFATC2 (nuclear factor of activated T cells 2)
- PDGFRB (platelet derived growth factor receptor beta)
- RRBP1 (ribosome binding protein 1)
- STAT5B (signal transducer and activator of transcription 5B)
- TRBV20OR9-2 (T cell receptor beta variable 20/OR9-2 (non-functional))
- TGFA (transforming growth factor alpha)
- RRAGA (Ras related GTP binding A)

UMLS: C0263662
